Gene list: Growth Factor Signaling in Hepatocellular Carcinoma
Species: Homo sapiens
Database: Enrichr library Elsevier Pathway Collection
Set type: genes taking part in a curated pathway
Resource: http://www.transgene.ru/disease-pathways/

Genes (82):
AKT1, APAF1, BAD, BAX, BCL2, BCL2L1, BRAF, CASP3, CASP9, CTNNB1, CYCS, E2F1, EGF, EGFR, ERBB2, ERBB3, ERBB4, FLT1, FLT4, FOS, FOXO1, FOXO3, GAB1, GRB2, GSK3B,
HBEGF, HGF, HRAS, IGF1, IGF1R, IGF2, INS, IRS1, JAK1, JAK2, JUN, KDR, KRAS, LEF1, MAP2K1, MAP2K2, MAP2K3, MAP2K4, MAP3K5, MAPK1, MAPK10, MAPK3, MAPK8, MAPK9, MDM2,
MET, MTOR, MYC, NRG1, PDGFA, PDGFB, PDGFC, PDGFD, PDGFRA, PDGFRB, PDPK1, PIK3CA, PIK3R1, PTEN, RUNX3, SHC1, SMAD2, SMAD3, SMAD4, SOS1, SP1, SRC, STAT3, STAT5A, TCF4,
TGFA, TGFB1, TGFBR1, TP53, VEGFA, VEGFC, VEGFD
